# neuroblast NB1-2

Organism: Drosophila melanogaster
Source: Alliance of Genome Resources curated wild-type expression

Neuroblast that delaminates in the S2 wave and generates 4-6 intersegmental interneurons. It also produces approximately 20 local interneurons and, in thoracic segments, the semaphorin II (FBgn0011260) positive DC motorneuron. In the embryo, one of these cells can be found in each hemisegment from S2-A9 (Birkholz et al., 2013; Urbach et al., 2016). In the larva, it resumes proliferation in all thoracic segments and the first abdominal segment, generating secondary lineage 1 (Lacin and Truman, 2016).

Genes expressed here (13):
- cas (castor): (embryonic stage 11, immunohistochemistry) PMID:11071757
- Lim3 (Lim3): (larval stage, immunohistochemistry) PMID:26975248; (embryonic stage, immunohistochemistry) PMID:26975248
- jumu (jumeau): (embryonic stage 10, immunohistochemistry) PMID:10887088
- mirr (mirror): (larval stage, in situ reporter) PMID:26975248; (embryonic stage, in situ reporter) PMID:26975248
- exex (extra-extra): (embryonic stage, immunohistochemistry) PMID:26975248; (larval stage, immunohistochemistry) PMID:26975248
- sd (scalloped): (embryonic stage 16, immunohistochemistry) PMID:23389965
- tup (tailup): (embryonic stage, immunohistochemistry) PMID:26975248
- D (Dichaete): (embryonic stage, immunohistochemistry) PMID:26975248
- en (engrailed): (embryonic stage 11, immunohistochemistry) PMID:18493305
- vnd (ventral nervous system defective): (embryonic stage 11, RNA in situ) PMID:9832512
- eve (even skipped): (embryonic stage, immunohistochemistry) PMID:26975248
- klu (klumpfuss): (embryonic stage 11, immunohistochemistry) PMID:9192868
- mid (midline): (embryonic stage 11, immunohistochemistry) PMID:19088087

Identifier: FBbt:00001384
Synonyms: lineage 1 neuroblast; lineage NB1-2 neuroblast; NB 1; neuroblast 1; neuroblast NB1-2
Parent terms: is a stage 2 neuroblast; is a segmentally-repeated neuroblast
